NCI-H1693
Homo sapiens, Harmonizome dataset COSMIC Cell Line Gene Mutation Profiles

disease: adenocarcinoma; non-small cell lung cancer (lung primary) (Cell Line Ontology, CLO_0008012)

Set type: cell line
Association: gene-cell line associations by mutation of gene in cell line
Measurement: gene mutation by data aggregation

Genes (443):
ACSBG1 GPR137 ZNF607 INCENP MYH4 GSAP OPA1 HNMT PCDH12 MTMR7 ZNF653 TNXB OR9Q2 PRSS3 ATP5PD OR5T3 UGT1A8 GBX1 ZNF208 SPTA1 PRAMEF20 SNF8 VCAN CRACR2A CD300C
PABPC5 RALY MSLNL GEMIN6 UTRN ITGB6 ADAMTSL2 FBN3 OLIG1 SNTG2 SCN2A SLC2A13 WWP2 TP53 KANSL3 EIF3A RGP1 RPS29 NFIB RFX1 CYP2C8 TRAPPC9 PIK3CG TULP4 MTA1
OR13C8 FCER1A TOX2 FMN2 PGF KAT2B RPL7 CD28 BRWD1 ARHGEF25 IFIT3 ITPR2 BIN2 ST6GAL2 CFAP46 OR8B4 PRUNE2 ODAD1 PER1 GRM5 ABCA5 OR4M2 KDM5C TMEM200A CCDC144A
YWHAZ TRIM68 CEP85 SLC47A1 MUC4 PLP1 NUP210L DOCK10 MTCL1 TIRAP PAQR8 DIXDC1 SPTBN5 KIF19 MAP4K4 SERINC1 KDM6B MAP2K3 HLA-C FRS3 CEP89 USPL1 PIKFYVE HNRNPCL1 EPHA1
COL4A6 ODF2 CAVIN4 BICRAL COG1 ICAM4 PKD1L1 TBC1D10C GRIA1 MIS18BP1 RBM22 PRSS37 PABPN1 MYO10 DNAJC13 METTL22 TONSL ADRA1A SLC25A47 FHOD3 GPR19 GPR135 SLC18A1 GPHN PCDHGA1
EPS8 AKAP8 API5 NUP153 PCDHB3 ADCY7 AOAH PXDN GAD2 ADAM20 SLC67A2 NWD2 MAP3K19 DOCK2 CHRNA3 MKNK2 VPS8 COQ5 PDE4B TPCN1 NME2 ANKRD30A ACAP2 DYNC1LI2 SLCO1B1
SLC17A6 CLSTN2 DISP3 ST6GALNAC3 CHIT1 MMEL1 RFX6 AFF1 ZIC1 NRXN3 ANKLE1 DNAAF5 ACTRT1 DSG4 WDR49 ANKRD36 HSD17B14 PLD2 PRG4 MS4A13 PLEKHH1 KRTAP10-2 SLC22A8 KNDC1 ZNF670
VWA5B1 ART3 KIDINS220 PTH2R ADGRL1 TRPM2 RANBP2 ASXL1 MME MTA2 EIF2B1 ST14 COQ8B RPGR ALK RSPH10B PAIP2B DMC1 GYS2 HECTD3 CBLIF STXBP4 RPL37A CLIP4 FAM151B
TRPM8 HELT SEZ6L2 OLFM1 TDO2 VLDLR QSOX2 OR8H1 NDST4 PCCA GRIK1 ZNF438 KIF13B MKI67 PRRC1 ECT2L AARS1 ZDHHC21 RNF157 UBA3 SAMD4B ADD3 SKIC3 SFMBT2 PDZRN4
DDX60L ABCB4 ARK2C HELZ2 ABCA4 COLGALT1 DAAM2 DDX47 DIP2B VEZT C2CD2 SIRAL2 PLEKHG3 TPO CSMD3 GAS2L2 SPIRE2 PRDM9 TTN IGFN1 CROCC ADAMTS12 ATG4B ATP2B1 HSD17B13
CASP12 DDX42 CHAC2 CEP78 UTP25 WDR93 ASPH APLNR ZNF646 REXO1 PDE6G DNAH17 SCN1A TTC8 TECPR2 FGGY TSKU CCZ1 NOS1 SLC36A4 LPA SUZ12 KCNH8 NT5C1B CSMD1
DDX43 BCLAF1 DENND1A HIPK2 RNF213 NDRG4 GABRD ERC1 CLCN6 FASN ZDHHC15 OR8U3 CSF1R KCNV1 ABCD1 ZNF66 VWDE FOXE3 CPSF3 AQP8 PRKAG3 CRYBG3 INHBA MYH7 SPP1
PRAMEF2 PPA2 IFIH1 AGAP3 MMRN1 AUTS2 CTTNBP2 MYT1 B4GALNT3 SORCS2 OPHN1 VAC14 PACSIN1 PARD3B PHF2 CTCF POLR1A PITPNM2 MRGPRF FAM114A2 WNK1 RADIL COX15 TMEM131L TRAF2
SEMA5B MAGEB1 IGFL2 MS4A8 CHCHD3 HYDIN REG1A RTN4 DHX29 MFN2 SYT1 NCKAP5 ARFGAP1 MAL ZNF121 HEATR5A DNTTIP1 OR6P1 EXOC7 MAK HMCN1 HMBS UNC13D TTK TFAP2B
MAGEA3 CD160 CNTN3 MAGEA12 GIMAP1 SH3BP2 F8 NME1-NME2 COL22A1 PHLDB1 ATP2B3 GALNTL6 MED15 EPB41L4A PRAG1 GRM1 SLC8A3 SV2B AHNAK2 SMARCA4 EIF2AK4 KCNB2 DCAF8 TUSC3 SEC14L4
RECQL5 MYLK NBEAL1 PELP1 HOMEZ PCDHGB1 CPA5 DNAH5 INO80B SPEF2 RPAP2 IRGQ ZBTB40 PHLDB2 COG6 DPYS HIVEP1 MAPK14 SYNE1 CCDC180 TAS2R16 MUTYH ACACB SHMT2 ATR
ACTR3B MYO19 HLA-DMB UBE2D3 WIZ SPANXD DSCAM DEDD2 MTG1 CFAP251 SLIT3 MYO18B CCL23 SYNPO2 OR2T4 SIRPA USP40 CFB PDE4C SLFN5 ARHGAP15 FTO TMEM131 FER1L6 MYH8
NKX2-6 DZIP3 GPAT2 TUBGCP3 TMX2 NUP155 AP1B1 FASTKD4 ZNF852 UNC5D COL5A3 TSPEAR ISCA2 KIF1C CRIPAK EPS8L3 COL13A1 BPI
